Organism: Homo sapiens
Source: ChEA3 tissue library, circulatory
Content: genes co-expressed with the factor in samples of this tissue

Co-expressed genes (300):
ZNF451, ZNF426, PTPN4, HAPSTR1, AFG2A, RP11-214J9.1, ZNF557, ZNF460, ZNF250, ACOX1, ATAD2B, ERVFRD-1, RP11-201O14.1, PSMD10P1, RNF169, ZNF765, ZNF200, PPP6R3, CACUL1, MAPK6P3, RP11-160A9.3, BIRC6, RANBP17, RP11-277I20.2, VPS13C,
MORC3, GAPVD1, SMAD2, RP11-117N2.2, SLC60A2, RP11-631M21.7, ZNF264, ZNF555, THADA, RLIM, MACF1, IRGQ, ZYG11B, TAS2R43, SMAD4, FRYL, TMED8, B3GALNT2, WDFY3, PALS2, RBM15, RP11-311B14.1, ZNF562, AC002543.2, CEP192,
RIF1, INSL6, AGTPBP1, RP11-406H23.5, ANKRD36C, CTC-527H23.1, BRWD1, CTD-2381F24.1, KRT18P57, DYRK1A, AC066692.3, ERCC6L2, RP11-673D15.8, SMG1P3, LRIG2, TOR1AIP2, EDDM3CP, ANGEL2, KDM5A, CTD-2024I7.1, MCM9, PCCA, CTB-20D2.1, RP11-801G16.2, HACE1,
TBL1XR1, ZBTB34, HERC1, ZBED6, RP11-176H8.1, DISC1, ATP6V0E1P1, RPL7AP65, RP11-631M6.3, TAS2R46, SMG1P5, RP11-252A24.2, RAP2A, RICTOR, POC1B, FGD4, RSPRY1, RP11-477E3.2, RBM12B, OTULIN, UBR2, PRR14L, MAP3K1, ZNF780A, LCOR,
ZNF407, SETX, GPATCH2L, ATE1, GADL1, MED13, HSPA8P19, BLACE, ZBTB10, MTMR9, RP11-1174L13.2, ANKRD36B, MGA, IMMP1LP1, CEP97, ANKRD36, SPTBN1, BNIP3P40, DENND4C, MED17, KIAA0825, EFCAB13, TAOK1, RP4-728D4.3, SFT2D2,
RP4-814D15.1, MCPH1, CBX3P3, RDH16, CTD-2566J3.2, RAPGEF6, CTD-2245F17.3, ARID2, RPL17P17, SMG1P1, EXOC8, TULP4, RCVRN, DGKH, DNAH11, RP11-793H13.12, CFAP54, CLASP2, ZNF788P, ELF2, HNRNPMP1, RP11-124L9.1, DUTP7, ZNF543, RP11-646I6.3,
RP11-289A15.1, POLHP1, RP11-5N19.3, USP37, ERVW-1, RP11-99A14.1, VCPIP1, AP004289.2, DCP2, LINC02210, MIB1, CSMD3, PTAR1, RPL13P4, INO80D, HMBOX1, POFUT3, LCN15, AP3B2, CYCSP40, RP11-532F6.2, RP11-274B21.1, GDAP2, ANKRD20A19P, ZFX,
ZNF586, FAM135B, CTDSPL2, SP3, ZDHHC21, UBE3D, RAX2, MRPS6P2, MMS22L, LRCH3, BAZ2B, RP11-475E11.2, ZNF611, AC008072.1, MTO1, RP11-201O14.2, MTHFD2L, AGO3, TAS2R50, ZNF808, GSTM3P2, HMGB1P23, RGPD5, KANSL1L, OTUD7B,
ZNF490, PTBP2, FOXN2, TASOR, INSR, MPHOSPH9, PGBD2, LIN7C, ODF2L, S100PBP, ZNF445, FBXL4, DST, PDS5B, ARL5A, HINFP, RAD51AP1P1, HMGB3P14, EXOSC6, ZNF850, KATNBL1, H2BC15, ARHGEF12, SUZ12P1, MYO9A,
ZMYM2, CCDC30, INPP5B, RP11-578F21.1, ZNF587B, RC3H1, ZNF546, PDZD9, TAS2R63P, NAPG, RP11-106E7.1, DELEC1, RP11-123C21.3, HMGN1P12, KRT18P31, AL023806.1, CRYBG3, ASPA, ARIH1, RP11-701H24.9, RP11-381O7.3, PANK3, PAPOLG, DDX18P1, PLCG2,
MAPKAPK5, INTS6, DPRXP1, USP3, TOGARAM1, RP11-307A17.2, KIAA2012, WNK3, ZNF780B, CHD1, SHPRH, POU5F2, RP11-210K20.6, IGFL4, RP1-224A6.8, TAS2R18P, CRLF3, TIGD1, NIP7P3, RP11-17E4.1, RP11-170L3.4, ADCY2, TAS2R12P, C4BPB, FNTA,
RP11-453N18.1, ARMC8, DICER1, RP11-203I2.2, TCAF2, GLB1L3, RP11-52I18.1, DENND6A, RP11-9J18.1, CCDC125, ATP6V0A2, TVP23CP1, ZNF440, ZNF670-ZNF695, ZNF678, ZNF236, UBE2Q2P2, MTND1P32, NBEAL1, ANKRD36BP2, RP11-430C7.2, RP11-420A21.1, IFNW1, RLF, ZNF638

Transcription factor: ZNF124 (zinc finger protein 124)
